Phenotype: viable (fluconazole)
Species: Candida albicans SC5314
Database: Candida Genome Database phenotype annotations
Parent terms: is a viable

Genes whose perturbation gives this phenotype (1):
- ERG11 (sterol 14-demethylase): null, homozygous diploid, classical genetics PMID:15552648
